# increased cranium width

Organism: Mus musculus (genes given as human orthologs)
Source: Harmonizome dataset MPO Gene-Phenotype Associations
Set type: phenotype
Association: gene-phenotype associations from phenotyping studies of knockout mice
Measurement: association by various assays depending on phenotype

having an increased side-to-side, or lateral distance of the cranium (Mammalian Phenotype Ontology, MP_0000441)

Genes (10):
FGFR3, RAF1, PLCB1, ARSB, LAMA2, ROR2, AMER1, RPL38, CRKL, ANKRD11

Link: http://www.informatics.jax.org/searches/Phat.cgi?id=MP:0000441
